Curated gene-disease associations, DisGeNET
Organism: Homo sapiens

Acute Bacterial Prostatitis: IL10
Acute Basophilic Leukemia: GATA1, MYB
Acute Infective Polyneuritis: PMP22
Acute Inflammatory Demyelinating Polyneuropathy: PMP22
Acute Megakaryocytic Leukemias: GATA1, JAK3, BIRC5
Acute Mesenteric Arterial Embolus: F2, F5
Acute Mesenteric Arterial Thrombosis: F2, F5
Acute Undifferentiated Leukemia: KMT2A
Acute alcoholic intoxication: EIF4A2
Acute encephalopathy with biphasic seizures and late reduced diffusion: ADORA2A
Acute fatty liver of pregnancy: HADHA
Acute intermittent porphyria: HMBS
Acute myeloid leukemia with CEBPA somatic mutations: CEBPA
Acute myeloid leukemia with multilineage dysplasia: TET2
Acute myeloid leukemia with t(8;16)(p11;p13) translocation: CREBBP, KAT6A
Acute myeloid leukemia, 11q23 abnormalities: KMT2A
Acute myeloid leukemia, minimal differentiation: FLT3
Acute necrotizing encephalopathy of childhood: CPT2, RANBP2
Acute schizophrenia: IFNG, CKB, TPI1
Acute-Phase Reaction: ANG
Acyl-CoA Dehydrogenase Family, Member 9, Deficiency of: ACAD9
Adamantinous Craniopharyngioma: CTNNB1, BRAF
Addicted to cocaine: GRM2, GRM3, PER2
Addison Disease: AIRE, CLEC16A, CIITA
Adenine phosphoribosyltransferase deficiency: APRT
Adenocarcinoma of ampulla of Vater: VHL
Adenocarcinoma of colon: RAD54L, PPP2R1B
Adenocarcinoma of rectum: NRAS
Adenocarcinoma, Clear Cell: TP53, BCL2
Adenocarcinoma, Endometrioid: MSLN
Adenohypophyseal Diseases: LEPR
Adenomatous Polyps: APC, DEFA5
Adenosine Triphosphate, Elevated, Of Erythrocytes: PKLR
Adenosine deaminase deficiency: ADA
Adenosine monophosphate deaminase deficiency: AMPD1, AMPD3
Adenylate Kinase Deficiency, Hemolytic Anemia Due To: AK1
Adenylosuccinate lyase deficiency (disorder): ADSL
Adenylosuccinate lyase deficiency type 1: ADSL
Adenylosuccinate lyase deficiency type 2: ADSL
Adenylosuccinate lyase deficiency type 3: ADSL
